# PMC3335094 F3

Organism: Homo sapiens
Source: Enrichr library PFOCR Pathways 2023
Set type: genes read from a pathway figure of a published paper
Resource: https://pfocr.wikipathways.org/

Genes (16):
ECSIT, TAB2, GCK, ELK1, MAX, FAS, NLK, FLNA, CD14, NF1, ATF2, MEF2C, MOS, GRB2, DAXX, MPI

Study: PMC3335094
